SJ000047241
Homo sapiens, DGIdb

Targets (4):
- ATAD5 (ATPase family AAA domain containing 5): DTC
- ATM (ATM serine/threonine kinase): DTC
- GALR3 (galanin receptor 3): DTC
- NFE2L2 (NFE2 like bZIP transcription factor 2): DTC
